CTNNA1
Homo sapiens, Harmonizome dataset Pathway Commons Protein-Protein Interactions

catenin (cadherin-associated protein), alpha 1, 102kDa.  (NCBI Entrez Gene Database, 1495)

Link: http://www.ncbi.nlm.nih.gov/gene/1495
Set type: interacting protein
Association: protein-protein associations from low-throughput or high-throughput protein-protein interaction data
Measurement: association by data aggregation

Genes (1329):
ABCF1, ABCF3, ABL1, ABLIM3, ACADS, ACADVL, ACIN1, ACTB, ACTBL2, ACTC1, ACTG1, ACTG2, ACTL6A, ACTN1, ACTN4, ACTR1A, ACTR2, ADAM10, ADD1, ADD3, ADGRF5, ADGRV1, ADNP, AFDN, AFG2A,
AFG2B, AFG3L2, AGPAT5, AGR2, AGT, AHCTF1, AHNAK, AIMP2, AJUBA, AKAP8, AKT1, ALB, ALG3, ALPI, ALYREF, ANAPC1, ANAPC2, ANAPC7, ANLN, ANO5, ANP32B, ANXA1, ANXA11, ANXA2, ANXA7,
AP1B1, AP2A1, AP2A2, AP2B1, AP2M1, AP2S1, AP3B1, AP3B2, AP3D1, APBB1IP, APC, API5, APOB, APP, AQR, ARAP1, ARCN1, ARF4, ARF5, ARFGEF2, ARFIP1, ARGLU1, ARHGAP17, ARHGAP21, ARHGEF1,
ARHGEF10L, ARHGEF11, ARHGEF12, ARHGEF17, ARHGEF2, ARHGEF6, ARHGEF7, ARID1A, ARMC8, ARPC5L, ARR3, ARRB1, ARRB2, ATAD3A, ATM, ATP1A1, ATP1B3, ATP2A2, ATP2B4, ATP5F1A, ATP5F1B, ATR, ATRX, ATXN10, AURKA,
AURKB, AXIN1, BABAM1, BACH1, BAIAP2, BANF1, BAZ1A, BBS9, BCAR1, BCAR3, BCAS2, BCL7C, BCLAF1, BDNF, BID, BLM, BOLA2, BPNT1, BRD2, BRD4, BRD7, BRD8, BRIX1, BSN, BTAF1,
BUB1, BUB1B, BUB3, BUD13, BZW1, BZW2, C1QBP, CA9, CABLES1, CALM1, CAMK2D, CAMK2G, CAMSAP2, CAMSAP3, CAND1, CANX, CAPG, CAPN1, CAPZA1, CAPZA2, CAPZB, CARD10, CAV1, CBL, CBLB,
CCDC77, CCDC85C, CCDC9, CCNB1, CCNT1, CCT2, CCT3, CCT4, CCT5, CCT6A, CCT7, CCT8, CD44, CD63, CD9, CDC14A, CDC16, CDC20, CDC23, CDC27, CDC42, CDC42EP1, CDC5L, CDC73, CDCP1,
CDH1, CDH15, CDH2, CDH3, CDH5, CDK1, CDK12, CDK13, CDK17, CDK3, CDK4, CDK7, CDK9, CDKN2AIP, CEBPZ, CELF1, CELF2, CENPF, CEP43, CFL1, CHD1L, CHD3, CHD4, CHD7, CHD8,
CHEK1, CHERP, CHUK, CILK1, CKAP4, CKAP5, CLASP1, CLASP2, CLIC1, CLINT1, CLNS1A, CLP1, CLTA, CLTB, CLTC, CNOT1, CNOT10, CNOT12, CNOT3, COBLL1, COL17A1, COPA, COPB1, COPB2, COPG1,
COPG2, COPRS, COPS3, COPS5, COPS6, CPNE1, CPNE3, CPSF1, CPSF2, CPSF3, CPSF4, CPSF7, CPT1A, CROCC, CSE1L, CSK, CSN2, CSNK1A1, CSNK1A1L, CSNK1D, CSNK1E, CSNK2A1, CST4, CSTA, CSTF3,
CTBP1, CTNNA2, CTNNA3, CTNNB1, CTNND1, CTPS1, CTTN, CUL1, CUL2, CUL5, CWC15, DBN1, DBR1, DCD, DCTN1, DCTN2, DDB1, DDX1, DDX17, DDX19A, DDX19B, DDX21, DDX23, DDX39A, DDX39B,
DDX3X, DDX41, DDX42, DDX46, DDX47, DDX5, DDX51, DDX6, DEPDC7, DGKE, DGKZ, DHCR7, DHX15, DHX33, DHX8, DHX9, DIAPH1, DIAPH3, DIDO1, DKC1, DLG1, DMAP1, DNAJA1, DNAJA2, DNAJA3,
DNAJC13, DNM1L, DNM2, DOCK1, DOCK2, DOCK5, DOCK8, DPF2, DRG1, DSP, DSTN, DTX3L, DTYMK, DYNC1H1, DYNC1LI1, DYNC1LI2, DYNLL2, DYRK1B, E2F3, EBNA1BP2, ECT2, EDC4, EEF1A1, EEF1A2, EEF2,
EEFSEC, EFNA1, EFNB1, EFTUD2, EGF, EGFR, EHD1, EHD4, EHMT1, EIF2AK4, EIF2B3, EIF2B4, EIF2D, EIF2S1, EIF2S2, EIF2S3, EIF3B, EIF3E, EIF3G, EIF3H, EIF3I, EIF3L, EIF3M, EIF4A1, EIF4A2,
EIF4A3, EIF4B, EIF4G2, EIF5B, ELAVL1, ELF2, ELP1, ENAH, ENKD1, ENO1, ENOX2, EPB41L1, EPB41L3, EPCAM, EPHA2, EPHB4, EPPK1, EPS8L2, ERAL1, ERBB2, ERCC1, ERCC6L, ERH, ERI2, ETF1,
ETV6, EWSR1, EXOC1, EXOC2, EXOC3, EXOC4, EXOC5, EXOC7, EXOSC10, EXOSC6, EXOSC9, EZR, F2RL2, FAF1, FAM110B, FANCD2, FANCI, FASN, FASTKD4, FBL, FCHO2, FEN1, FER, FERMT1, FGFR1,
FHL2, FHOD1, FIP1L1, FLII, FLNA, FLNB, FLNC, FMN1, FRG1, FUBP1, FUS, FYN, FYTTD1, G3BP2, GAB1, GAPDH, GARS1, GATAD2A, GATAD2B, GCN1, GDNF, GEMIN4, GEMIN6, GET3, GFPT1,
GFRA1, GIPC1, GJA1, GMPS, GNA12, GNA13, GNA14, GNAS, GNB3, GOLGB1, GPA33, GPAM, GPD2, GPS2, GRB2, GRIA2, GRIA4, GSDME, GSK3B, GSN, GSPT1, GSTT1, GTF2I, GTF3C1, GTF3C2,
GTF3C3, GTF3C4, GTF3C5, GTPBP1, GTPBP2, GTPBP4, GULP1, H1-1, H1-10, H1-2, H1-4, H2AC1, H2AC21, H2AX, H2BC17, H2BC7, HACD3, HADHA, HAUS7, HBS1L, HDAC1, HDAC2, HDLBP, HELLS, HERC1,
HGF, HIC2, HIP1R, HIRA, HLA-A, HLTF, HMMR, HNF4A, HNRNPA0, HNRNPA1, HNRNPA2B1, HNRNPA3, HNRNPAB, HNRNPC, HNRNPD, HNRNPF, HNRNPH1, HNRNPH2, HNRNPK, HNRNPM, HNRNPR, HNRNPU, HNRNPUL1, HSD17B4, HSP90AA1,
HSP90AB1, HSP90B1, HSPA12A, HSPA1B, HSPA1L, HSPA2, HSPA5, HSPA6, HSPA8, HSPA9, HSPB1, HSPD1, HSPH1, HTATSF1, HUWE1, IGF1, IGF1R, IGF2BP1, IGF2BP2, IGHA1, IK, ILF2, ILF3, ILK, IMMT,
IMPA1, INTS1, INTS12, INTS13, INTS3, INTS5, INTS6, INTS8, IPO5, IPO7, IPO9, IQCB1, IQGAP1, IQGAP3, IQSEC1, ITGA2, ITGA3, ITGA6, ITGAV, ITGB1, ITGB4, ITGB5, ITPK1, IWS1, JCAD,
JUP, KANSL1, KAT2A, KCNAB1, KDM1A, KHDRBS1, KIF11, KIF21A, KIF27, KIF2C, KIF4A, KIF5B, KIFBP, KIFC3, KLHL40, KMT2D, KNL1, KPNA1, KPNA2, KPNB1, KRAS, KRT1, KRT14, KRT17, KRT18,
KRT5, KRT6A, KRT8, KRT9, KTI12, L3MBTL3, LAD1, LAGE3, LAMP1, LARP7, LARS1, LAS1L, LBR, LDLRAP1, LENG9, LEO1, LIMA1, LIMS1, LMNA, LMNB1, LMNB2, LMO7, LPCAT2, LRATD2, LRP11,
LRPPRC, LRRC1, LRRC40, LRRC47, LRRC59, LRRFIP2, LRWD1, LSR, LUC7L2, LYN, LZTS2, MACF1, MAD1L1, MAGED2, MAGEE2, MAGOH, MAP1B, MAP2, MAP2K2, MAP2K3, MAP2K4, MAP2K6, MAP2K7, MAP3K1, MAP3K14,
MAP3K7, MAP7, MAPK1, MAPRE1, MARK2, MARVELD2, MATR3, MBD3, MCAM, MCM2, MCM3, MCM4, MCM6, MCM7, MDM2, MDN1, MED12, MED12L, MED16, MED4, MELK, MEP1B, MET, METTL13, MGAT3,
MIF, MIOS, MLH1, MLKL, MMP3, MMP7, MOB1A, MOGS, MORF4L1, MORF4L2, MPP2, MRE11, MSH2, MSH6, MSN, MTA2, MTA3, MTREX, MUC13, MVP, MYBBP1A, MYH10, MYH2, MYH9, MYL12A,
MYL6, MYL6B, MYO15B, MYO1A, MYO1B, MYO1C, MYO6, MYO7A, MYOCD, NAA10, NACC1, NAP1L1, NARF, NAT10, NBN, NCAPD2, NCAPG, NCAPH, NCOR1, NCOR2, NDC80, NDUFS1, NECTIN1, NECTIN2, NELFB,
NELFCD, NELL1, NF1, NFIC, NFKB2, NFKBIA, NIBAN2, NIPBL, NIPSNAP1, NIPSNAP2, NKTR, NOC2L, NOL8, NOLC1, NONO, NOP10, NOP2, NOP56, NOS2, NOS3, NOTCH3, NPLOC4, NPM1, NR2C2, NR2F2,
NR2F6, NRG1, NSF, NSUN2, NSUN5, NTRK2, NUCLEOLIN, NUDC, NUDT21, NUF2, NUMA1, NUP107, NUP153, NUP155, NUP205, NUP37, NUP88, NUP93, NUP98, OBI1, OGT, OLA1, ORC2, ORC3, OSBP,
OTUD4, OXSR1, P4HB, PABPC1, PABPC3, PABPC4, PABPN1, PAK1, PAK2, PAK3, PAK4, PAK5, PARD3, PARP1, PARP4, PARVA, PARVB, PAWR, PAXIP1, PBRM1, PCBP1, PCBP2, PCF11, PCLO, PCM1,
PCMTD2, PCNT, PDCD10, PDCD6IP, PDCD7, PDE4D, PDLIM7, PELO, PELP1, PEX19, PFKFB3, PFKM, PFKP, PGAP1, PHACTR4, PHF5A, PHGDH, PHKA2, PHLDA1, PICALM, PIK3C2A, PIK3CA, PIK3R1, PIK3R4, PIMREG,
PIP, PIP5K1A, PIP5K1C, PIPOX, PITPNB, PKD1, PKM, PKN2, PKP2, PKP3, PLCB3, PLEC, PLEKHA7, PLK1, PLRG1, PMM1, PNN, POGZ, POLD1, POLE, POLG, POLR1A, POLR1B, POLR1C, POLR1F,
POLR2A, POLR2E, POLR3D, POLR3E, POTEKP, PPAN, PPFIA1, PPIA, PPIH, PPM1A, PPM1B, PPM1D, PPP1CA, PPP1R12A, PPP2R1A, PPP2R1B, PPP2R3C, PRCC, PRKACA, PRKAG1, PRKCD, PRKDC, PRMT1, PRMT3, PRMT5,
PRP4K, PRPF19, PRPF3, PRPF40A, PRPF6, PRPF8, PSEN1, PSMC1, PSMC2, PSMC3, PSMC4, PSMC5, PSMC6, PSMD1, PSMD11, PSMD12, PSMD13, PSMD2, PSMD3, PSTPIP2, PTBP1, PTBP2, PTBP3, PTGES2, PTK2,
PTK2B, PTP4A3, PTPN11, PTPN14, PTPRD, PTPRF, PTPRJ, PTTG1IP, PUF60, PUM1, PUM2, PURA, PWP1, PXN, RAB11FIP5, RAB12, RAB13, RAB14, RAB15, RAB1A, RAB5A, RAB5C, RAB6A, RAB7A, RAC1,
RAC2, RACGAP1, RAD18, RAD21, RAD50, RAE1, RALY, RANBP2, RANGAP1, RAP1A, RAP1B, RAVER1, RB1, RB1CC1, RBBP4, RBBP5, RBBP7, RBM10, RBM14, RBM15, RBM17, RBM25, RBM39, RBM4, RBM45,
RBM7, RBMS1, RBMX, RBSN, RCOR1, RDX, RELA, RET, RFC1, RFC2, RFC3, RFC4, RFC5, RFX1, RFX5, RGS7, RHOA, RHOB, RHOC, RHOT1, RHOT2, RIF1, RING1, RIOK1, RNF130,
RNF17, RNF2, RNF32-DT, RNPC3, ROBO1, ROCK2, RPA1, RPL11, RPL12, RPL13, RPL14, RPL15, RPL17, RPL18, RPL19, RPL21, RPL22, RPL23A, RPL24, RPL26, RPL28, RPL3, RPL30, RPL31, RPL35,
RPL35A, RPL36, RPL4, RPL6, RPL7, RPL7A, RPL8, RPLP0, RPLP1, RPLP2, RPN2, RPS13, RPS14, RPS15, RPS17, RPS18, RPS19, RPS25, RPS26P11, RPS27L, RPS3, RPS3A, RPS4X, RPS6, RPS6KA4,
RPS6KB2, RPS7, RPS8, RRAS, RRP36, RSRC2, RSU1, RTCB, RUVBL1, RUVBL2, RXRB, RYK, S100A11, S100A9, SACK1D, SACK1H, SACS, SAG, SAPCD2, SART1, SCAF8, SCD, SCN3A, SCRIB, SCYL2,
SDAD1, SDC3, SDCBP, SDHA, SEC23A, SEC23B, SEC24C, SEC31B, SEC61A1, SEH1L, SENP3, SEPTIN7, SEPTIN9, SERAC1, SERBP1, SERPINB4, SET, SETX, SF3A1, SF3A2, SF3A3, SF3B1, SF3B2, SF3B3, SF3B4,
SFI1, SFMBT1, SFN, SFPQ, SGPL1, SHC1, SHOC2, SHROOM3, SIN3A, SIPA1L1, SIRT7, SLC16A3, SLC1A5, SLC25A10, SLC25A11, SLC25A3, SLC25A4, SLC25A5, SLC25A6, SLC27A4, SLC2A1, SLC2A14, SLC2A3, SLC3A2, SLC7A1,
SLC7A5, SLIT1, SMARCA1, SMARCA2, SMARCA5, SMARCAD1, SMARCB1, SMARCC1, SMARCC2, SMARCD1, SMARCE1, SMC1A, SMC2, SMC3, SMC4, SMCHD1, SMN2, SMPD4, SNAPC4, SND1, SNRNP200, SNRNP40, SNRNP48, SNRNP70, SNRPA,
SNRPA1, SNRPB2, SNRPD1, SNRPD2, SNRPD3, SNRPE, SNTB2, SNUPN, SNW1, SNX12, SNX2, SP1, SPEN, SPIN1, SPIN3, SPINDOC, SPRR1A, SPTAN1, SPTBN1, SQSTM1, SRC, SREK1, SRP14, SRP19, SRP54,
SRP68, SRP72, SRPK2, SRRM1, SRRM2, SRSF1, SRSF11, SRSF2, SRSF3, SRSF4, SRSF5, SRSF6, SRSF7, SSUH2, ST6GAL2, STAB1, STAG1, STAG2, STAT1, STAT3, STIP1, STK24, STK38, STT3A, STT3B,
STX4, SUGP2, SUGT1, SUMO1, SUMO2, SUN2, SUPT16H, SUPV3L1, SUSD1, SYMPK, SYNCRIP, SYNGR2, TAB1, TAF12, TAF15, TAF5L, TAF9, TANC2, TAOK1, TARDBP, TBL1XR1, TCERG1, TCF20, TCF7L2, TCOF1,
TCP1, TECR, TENT4A, TES, TEX15, TFRC, TGM2, THAP1, THOC1, THOC2, THRAP3, TIAL1, TJP1, TJP2, TLN1, TLN2, TMEM33, TMOD3, TMPO, TMTC2, TNFAIP2, TNK2, TNPO1, TNXB, TOMM34,
TOMM70, TOX4, TPR, TPX2, TRAP1, TRIM21, TRIM23, TRIM28, TRIM29, TRIM33, TRIP12, TRIP13, TRMT1L, TRPV4, TRRAP, TRUB1, TSG101, TTC7A, TTK, TUBA1A, TUBA1C, TUBA3C, TUBA3E, TUBA4A, TUBA8,
TUBB, TUBB1, TUBB2A, TUBB3, TUBB4A, TUBB4B, TUBG1, TUBGCP2, TUBGCP3, TUBGCP4, TUFM, TWF1, TXN, U2AF1, U2AF2, U2SURP, UBA5, UBA52, UBB, UBC, UBD, UBE2M, UBE2N, UBE2Q1, UBE2S,
UBL4A, UBN1, UBQLN2, UBR5, UCHL5, UMPS, UNC45A, UPF1, UPF2, USO1, USP10, USP11, USP24, USP39, USP48, UTP18, VASP, VCL, VCP, VEZT, VIM, VIPAS39, VPS13A, VPS33A, VPS33B,
VPS35, VPS36, VPS51, VRK1, WAPL, WASHC4, WDR18, WDR26, WDR33, WDR43, WDR5, WDR77, WEE1, WIZ, WRN, WRNIP1, XIRP1, XPC, XPO5, XPO6, XPO7, XPOT, XRCC5, XRCC6, XRN2,
YAP1, YBX1, YBX3, YEATS4, YES1, YLPM1, YTHDC2, YTHDF1, YWHAB, YWHAE, YWHAG, YWHAH, YWHAQ, YWHAZ, YY1, ZBED4, ZBTB7C, ZC3H11A, ZC3H18, ZC3HC1, ZGPAT, ZMAT5, ZNF148, ZNF185, ZNF300,
ZNF326, ZNF638, ZRANB2, ZYX
